# scavenger receptor activity

Organism: Danio rerio
Source: Gene Ontology annotations
Aspect: molecular function
Evidence codes: IBA biological aspect of ancestor; IEA electronic annotation; IGI genetic interaction; IMP mutant phenotype

Combining with any modified low-density lipoprotein (LDL) or other polyanionic ligand and delivering the ligand into the cell via endocytosis. Ligands include acetylated and oxidized LDL, Gram-positive and Gram-negative bacteria, apoptotic cells, amyloid-beta fibrils, and advanced glycation end products (AGEs).

Genes annotated directly (6):
- megf6b (multiple EGF-like-domains 6b): enables, IEA; IBA
- scarb1 (scavenger receptor class B, member 1): enables, IBA
- scarb2b (scavenger receptor class B, member 2b): enables, IEA; IBA
- scarf1 (scavenger receptor class F, member 1): enables, IEA; IBA
- ssc4d (scavenger receptor cysteine rich family member with 4 domains): enables, IBA
- stab2 (stabilin 2): enables, IGI with ZFIN:ZDB-GENO-230127-12 PMID:33838334; IMP PMID:33838334

Genes annotated directly: enables, IEA (11):
- scarb2c (scavenger receptor class B, member 2c)
- prg4a (proteoglycan 4a)
- prg4b (proteoglycan 4b)
- vtnb (vitronectin b)
- pear1 (platelet endothelial aggregation receptor 1)
- megf10 (multiple EGF-like-domains 10)
- enpp2l (ectonucleotide pyrophosphatase/phosphodiesterase 2-like)
- ackr4a (atypical chemokine receptor 4a)
- ackr4b (atypical chemokine receptor 4b)
- enpp2 (ectonucleotide pyrophosphatase/phosphodiesterase 2)
- scarf2 (scavenger receptor class F, member 2)

Identifier: GO:0005044
Parent terms: is a cargo receptor activity
